developmental and epileptic encephalopathy 74
Mus musculus, Alliance of Genome Resources disease annotations

A developmental and epileptic encephalopathy characterized by onset in the first months of life of refractory seizures and severe global developmental delay with hypotonia, severe motor impairment, roving eye movements, and absent language that has material basis in heterozygous mutation in the GABRG2 gene on chromosome 5q34.

Identifier: DOID:0112210
Synonyms: DEE74; early infantile epileptic encephalopathy 74; EIEE74
Parent terms: is a early infantile epileptic encephalopathy; is a autosomal dominant disease; is a developmental and epileptic encephalopathy
Evidence codes: IEA electronic annotation

Associated genes (1):
- Gabrg2 (gamma-aminobutyric acid type A receptor, subunit gamma 2): implicated via orthology, IEA based on GABRG2 (Hsa)
